Organism: Homo sapiens
Source: miEAA, GO Annotations indirect mature

microRNAs (45):
hsa-miR-101-3p hsa-miR-1249-5p hsa-miR-1295b-5p hsa-miR-132-3p hsa-miR-1321 hsa-miR-144-3p hsa-miR-145-5p hsa-miR-149-3p hsa-miR-17-5p hsa-miR-1912-3p hsa-miR-223-3p hsa-miR-26b-5p hsa-miR-3130-5p hsa-miR-320a-3p hsa-miR-335-5p hsa-miR-4287 hsa-miR-433-3p hsa-miR-4433b-3p hsa-miR-4469 hsa-miR-4482-5p hsa-miR-4510 hsa-miR-4685-3p hsa-miR-4728-5p hsa-miR-4739 hsa-miR-4756-5p
hsa-miR-488-3p hsa-miR-494-3p hsa-miR-509-3p hsa-miR-548c-3p hsa-miR-5591-3p hsa-miR-5681a hsa-miR-6127 hsa-miR-6129 hsa-miR-6130 hsa-miR-6133 hsa-miR-6730-5p hsa-miR-6785-5p hsa-miR-6797-5p hsa-miR-6867-3p hsa-miR-6883-5p hsa-miR-7-5p hsa-miR-7106-5p hsa-miR-7113-3p hsa-miR-766-5p hsa-miR-92a-3p

microRNA set: membrane hyperpolarization (GO:0060081)
